microRNA set: NONMMUG006571
Species: Mus musculus
Database: miEAA, NPInter mature

microRNAs (2):
mmu-miR-193a-3p mmu-miR-330-5p
